MEF2C (myocyte enhancer factor 2C)
Homo sapiens, ChEA3 tissue library, retina

Content: genes co-expressed with the factor in samples of this tissue

Co-expressed genes (300):
RP1L1, GNAT1, CABP4, NEURL1, PDE6G, KCNJ14, PLA2G4C, GUCA1A, ROM1, VOPP1, DDC, ARSG, KCNB1, PAIP2B, SLC24A1, GUCA1C, ALDOC, LRIT2, RGS9BP, MAK, MCUR1, TULP1, HLF, LGALSL, GRK7,
PDE6B, GRM1, FRMPD2, PRCD, GNB5, VPS37A, MTUS1, ADD1, ARR3, GUCY2D, LRTM1, ATXN1, GLB1L2, CNKSR2, CACNB2, RDH12, ANO2, RGS9, EGF, GPR137B, PRPH2, SLC12A5, HCN1, HPCAL4, GRTP1,
PPP2R2B, ATP8A2, NRL, CAMK1D, REEP6, UBE2QL1, RP5-1187M17.10, DGKE, NSF, CNGA1, IMPG1, DSCAML1, NXNL1, SAMD8, BICDL1, ZNF483, WIF1, SPHKAP, SCAMP5, FMN1, OSBP2, DTNBP1, FABP12, RTN4RL1, SLC6A6,
SYNPR, DRD1, MYL4, GAD1, AGT, ELOVL4, KLHL8, CNGB1, LRIT1, SPEF1, JAKMIP1, ZPBP, PPP1R3F, RHO, GRK1, TAFA3, PLCD4, PLEKHB1, PDZPH1P, KCNV2, DNAH7, SLC24A4, LHFPL3, ALPL, PACSIN1,
SYNGR1, DNAJC6, RS1, PDE6C, CIPC, LBHD1, GNAZ, AMIGO1, BBS12, CA2, EFR3A, CPEB3, EIF4E1B, SLC34A1, TMEM237, GABRR1, ELMOD1, RRH, AMPH, PPM1H, BBOF1, NIM1K, PDE6A, SEPTIN4, RAX2,
PPIP5K1, PCDH15, CDS1, FSCN2, SYNDIG1L, ZC3H6, MXRA7, FBXO36, RIMS2, GABRG3, ARL3, AKNA, PANK4, TULP4, USH2A, NDNF, DISC1, SNAP25, USP2, GABRG1, PCP2, AIPL1, USH1C, SLC32A1, ENO2,
WDR20, PSD, OXR1, ANKRD33, CLUL1, KLHL11, BBS7, NAAA, LNP1, RASSF2, SERPINI1, IQGAP2, TMCC2, OR6B3, NTRK2, OPN1MW3, LIX1, FRMPD1, PHLPP2, GPR152, HS6ST1, TMEM221, SYNE3, LRRC39, GLOD5,
ESPN, ABCA4, GNGT1, LMTK2, GUCA1B, ARL13B, MAPDA, SPTBN5, PRR35, TJP2, RDH8, NRTN, OPN1LW, UNC13C, SLC39A5, IMPDH1, STK35, GABARAPL1, CARTPT, MAP4K1, CPNE6, NAPB, SLC6A1, TRDN, DCLK3,
CTD-2026G22.1, MTMR7, REEP2, THSD1, SAMD15, CASZ1, LHFPL4, PKP1, SCAPER, KIF9, FRMPD2B, FAIM, SLC25A4, CEP112, DYNC1I1, SELENOK, FAM107A, CACNA1F, GPATCH11, LRRC23, JPH3, MAPK4, DLGAP2, CYTH1, RABGEF1,
LRRC24, GABRA1, PGGT1BP1, SNTB2, MOAP1, RP11-529A4.12, FAM169A, ESRRB, TTLL5, PODXL, HIPK1, AANAT, PTPRN, PPP3CC, GLMN, GAREM1, CEP120, DNM3, SIK2, MBNL2, CBX7, PIGH, PLCH2, GPR160, SNCB,
SERF1A, CNNM4, TRAJ40, STPG2, KLHL34, PCSK2, LAMP5, GDF10, CPLX3, SAG, TIGD4, LMOD1, GABRG2, MNDA, AGPAT3, DOC2B, MARCHF9, CLCN4, LIFR, NEBL, AP3M2, RETREG3, SPINK4, WSCD2, SLC24A2,
EPHB6, CEP192, HK1, MT3, SLC8A3, GNB1, ADIPOR1, BHLHE23, SGIP1, CASQ1, PROM1, PCBP3, SIPA1L2, JAK2, DPF3, SAMD7, RP11-795F19.5, TMEM138, ZNF875, SH3GL2, GOLGA1, POC5, KCNH5, CACNA2D4, ZNF782
